Organism: Candidozyma auris
Source: Gene Ontology annotations
Aspect: biological process
Evidence codes: IEA electronic annotation

Genes annotated directly (1):
- CJI97_004578: acts upstream of or within, IEA

GO term: 7-methylguanosine mRNA capping
The sequence of enzymatic reactions by which the mRNA 5' cap structure, an inverted 7-methylguanosine linked via a 5'-5' triphosphate bridge (m7G(5')ppp(5')X) to the first transcribed residue, is added to a nascent transcript. Additional methylation can occur on the ribose sugars of the first and second nucleotides adjacent to the m7G nRNA cap. These methylations are often referred to as N6,2'-O-dimethyladenosine (m6,2A) and N6,2'-O-dimethylguanosine (m6,2G), respectively.
Identifier: GO:0006370
Synonyms: 5' mRNA capping; 5'-end mRNA processing; mRNA capping
Parent terms: is a mRNA processing; is a 7-methylguanosine RNA capping
